regulation of hormone levels
Canis lupus familiaris, Gene Ontology annotations

Any process that modulates the levels of hormone within an organism or a tissue. A hormone is any substance formed in very small amounts in one specialized organ or group of cells and carried (sometimes in the bloodstream) to another organ or group of cells in the same organism, upon which it has a specific regulatory action.

Identifier: GO:0010817
Parent terms: is a regulation of biological quality
Child terms with annotated genes: regulation of angiotensin levels in blood (8); hormone transport (33); regulation of hormone metabolic process (15); hormone metabolic process (110); regulation of hormone secretion (104)
Aspect: biological process
Evidence codes: IEA electronic annotation

Genes annotated directly: involved in, IEA (4):
RAB11FIP1 RAB11FIP5 RAPGEF4 RDH10

Further genes annotated to more specific terms (251):
CHD7, SRRM3, CRY2, CTSK, CPA3, PRKACA, LRRC8A, NPVF, NLGN2, DHRS9, DUOX2, CRYM, CRHBP, KISS1R, STXBP4, KLF7, CYP26A1, SULT1A1, RBP1, CTSV, PRCP, CYP27B1, IRS1, HTR1A, INHBA,
TCF7L2, SNX4, TRH, LOC100856533, MLXIPL, CYP46A1, SULT1E1, ANPEP, SCG5, PICK1, PLA2G3, CYP2D6, HSD3B2, G6PC2, NR1D1, TSPO, FFAR4, HNF4A, CYP27A1, DIO2, RAB11FIP2, ADH4, AANAT, IDE, CPQ,
GRP, DIO1, NOS2, SNAP23, FFAR2, SOX4, MCU, SERPINA7, FFAR1, HSD17B1, SOX11, ADCY5, GCG, STUB1, PAX8, TFAP2B, SLC7A5, ECE2, SLC30A8, KCNK9, A0A8I3NNM4, SCT, C2CD2L, SLC26A7, GATA3,
AKR1C3, FAM3D, SYT7, PCSK1, FURIN, CYP21A2, GJA1, SRD5A2, SLC18A2, PLB1, CHST8, DHCR7, CAPN10, STAR, HNF1A, ALDH1A3, GCK, DGAT2, UCN, YIPF5, CYP1A2, PCSK2, GHR, DUOX1, LOC100856515,
SIRT4, RDH11, EDNRB, HSD17B6, CLOCK, SLCO4A1, SSTR5, MED1, HSD17B10, SLC16A10, CYP3A12, CORIN, GIP, DGAT1, CHST10, CYP1A1, SLC5A5, SLC2A2, TRPM5, SLC7A8, INHBB, GDF9, RAB11FIP3, SLC16A2, GPER1,
REN, PASK, UCN3, NIBAN2, CHGA, CYP26C1, PIM3, CCL5, BLK, ECE1, KCNJ11, PCSK4, PNPLA4, POMC, SLCO1C1, NR1H4, EGR1, CYP19A1, ACE, SLC9B2, ADCY8, TUBB1, KCNB1, AKR1B1, IL1B,
SLC17A4, SRI, HSD17B4, FGB, CGA, SLC3A2, AWAT2, CYP17A1, TG, SRD5A1, ALOX5, CLCN2, RDH14, HSD17B7, SULT1B1, TPO, GHRH, ALDH8A1, CYP11A1, ACE2, ASMT, RDH12, ISL1, HNF1B, STC2,
IYD, PCSK5, CPA4, WNK4, ADAM10, SDR16C5, NMB, CYP11B1, LEP, A0A8I3NW76, RDH8, H6PD, NNAT, LRAT, ATP6AP2, DHRS3, A0A8I3NAA7, CYP1B1, PCSK6, RAB1A, CRY1, CRHR1, VIP, HTR2C, CRH,
LOC106559928, PNPLA2, RETSAT, ALDH1A1, RAB3A, TFR2, C1QTNF3, ADRA2A, A0A8I3MKX3, ABCC8, MTNR1B, GNAQ, KCNQ1, EXOC3L1, P4HB, MAFA, ARNT, GHRL, HIF1A, CYP24A1, IL6, EDN1, RPE65, CCKAR, ENPEP,
CYP26B1, RFX6, TNF, GNB3, TM7SF3, LIPE, INHA, NKX3-1, HSD17B2, FGG, IFNG, HSD17B8, PTPRN, LOC119874618, RDH13, CPLX3, PCSK1N, SDR9C7, ANXA1, ZBED6, DOC2B, STX4, IRS2, KCNMA1, CYP27C1,
DGKQ
